microRNA set: telomere organization
Species: Homo sapiens
Database: miEAA, miRPathDB GO Biological process mature

microRNAs (14):
- hsa-miR-100-5p
- hsa-miR-1296-5p
- hsa-miR-186-5p
- hsa-miR-193b-3p
- hsa-miR-221-3p
- hsa-miR-222-3p
- hsa-miR-223-3p
- hsa-miR-30a-5p
- hsa-miR-34a-5p
- hsa-miR-378a-3p
- hsa-miR-451a
- hsa-miR-6070
- hsa-miR-615-3p
- hsa-miR-935
